# protein-containing complex binding

Organism: Mus musculus
Source: Gene Ontology annotations
Aspect: molecular function
Further genes annotated only to more specific terms: 954
Evidence codes: IBA biological aspect of ancestor; IC inferred by curator; IDA direct assay; IEA electronic annotation; IMP mutant phenotype; IPI physical interaction; ISO sequence orthology; ISS sequence or structural similarity

Binding to a macromolecular complex.

Genes annotated directly (90):
- Med1 (mediator complex subunit 1): enables, IDA PMID:15340084; ISO; IEA
- Tssk4 (testis-specific serine kinase 4): enables, IPI with ComplexPortal:CPX-3289 PMID:23599433
- Rnu11 (U11 small nuclear RNA): enables, IDA PMID:33660780
- Gnb1 (guanine nucleotide binding protein (G protein), beta 1): enables, IEA; ISO PMID:23209302
- Spata33 (spermatogenesis associated 33): enables, IDA (has input calcineurin complex; has input Ppp3cc; has input Ppp3r2) PMID:34446558
- Epop (elongin BC and polycomb repressive complex 2 associated protein): enables, IDA (has input ESC/E(Z) complex) PMID:27863226
- Ppfia2 (protein tyrosine phosphatase, receptor type, f polypeptide (PTPRF), interacting protein (liprin), alpha 2): enables, IDA PMID:23791195
- Pdgfra (platelet derived growth factor receptor, alpha polypeptide): enables, IDA (has input BBSome) PMID:23160237
- Cep131 (centrosomal protein 131): enables, IDA PMID:24550735; ISO
- Dag1 (dystroglycan 1): enables, IDA PMID:19494113
- Rs1 (retinoschisis (X-linked, juvenile) 1 (human)): enables, IDA PMID:17804407
- Ankrd54 (ankyrin repeat domain 54): enables, IPI with Hcls1 (has input Hcls1) PMID:19064729; IPI with Ankrd54 (has input Ankrd54) PMID:19064729
- Tuba1a (tubulin, alpha 1A): enables, IDA (occurs in brain) PMID:19056362
- Kctd5 (potassium channel tetramerisation domain containing 5): enables, ISO PMID:23209302
- Thra (thyroid hormone receptor alpha): enables, IDA PMID:15340084; ISO
- Ndufa8 (NADH:ubiquinone oxidoreductase subunit A8): enables, IEA; ISO PMID:23209302
- Nsf (N-ethylmaleimide sensitive fusion protein): enables, ISS (has input synaptobrevin 2-SNAP-25-syntaxin-1a complex; part of SNARE complex disassembly); ISO; IEA
- Ptch1 (patched 1): enables, IDA (has input MPF complex) PMID:11331587
- Bcap31 (B cell receptor associated protein 31): enables, IDA PMID:15187134
- Wiz (widely-interspaced zinc finger motifs): enables, IDA (has input histone methyltransferase complex) PMID:16702210; IEA; ISO
- Hcls1 (hematopoietic cell specific Lyn substrate 1): enables, IPI with Lyn (has input Lyn) PMID:19064729; IPI with Ankrd54 (has input Ankrd54) PMID:19064729; IEA
- Frrs1l (ferric-chelate reductase 1 like): enables, IDA (has input AMPA glutamate receptor complex) PMID:29276473
- Tssk1 (testis-specific serine kinase 1): enables, IPI with ComplexPortal:CPX-3289 PMID:23599433
- Sspn (sarcospan): enables, IDA PMID:19494113
- Lyn (Lyn proto-oncogene, Src family tyrosine kinase): enables, IPI with Ankrd54 (has input Ankrd54) PMID:19064729; IPI with Hcls1 (has input Hcls1) PMID:19064729; IPI with Psmc5 (has input Psmc5) PMID:19064729; IPI with Afap1l1 (has input Afap1l1) PMID:19064729; 1 more
- Carmil1 (capping protein regulator and myosin 1 linker 1): enables, IMP PMID:16054028; IEA; ISO
- Terf2 (telomeric repeat binding factor 2): enables, IPI with ComplexPortal:CPX-491 PMID:14690602; IEA; ISO
- Sall1 (spalt like transcription factor 1): enables, IPI with ComplexPortal:CPX-953 PMID:16707490
- Ephb2 (Eph receptor B2): enables, IPI with ComplexPortal:CPX-1070, ComplexPortal:CPX-1134 PMID:21113149; ISO
- Mcur1 (mitochondrial calcium uniporter regulator 1): enables, IDA PMID:27184846
- Amotl2 (angiomotin-like 2): enables, IPI with Cdh5, Magi1 PMID:24806444
- Spata2 (spermatogenesis associated 2): enables, IEA; ISO PMID:27545878
- Kras (Kras proto-oncogene, GTPase): enables, ISO PMID:23209302
- Tssk6 (testis-specific serine kinase 6): enables, IPI with ComplexPortal:CPX-3289 PMID:23599433
- Hotair (HOX transcript antisense RNA (non-protein coding)): enables, IDA (has input Lsd1/2 complex) PMID:24075995; IDA (has input ESC/E(Z) complex) PMID:24075995
- Wdr47 (WD repeat domain 47): enables, IEA; ISO (has input microtubule associated complex) PMID:22523538
- Rap1b (RAS related protein 1b): enables, IEA; ISO PMID:23209302
- Tssk2 (testis-specific serine kinase 2): enables, IPI with ComplexPortal:CPX-3289 PMID:23599433
- Ip6k2 (inositol hexaphosphate kinase 2): enables, ISO (has input TTT Hsp90 cochaperone complex) PMID:24657168
- Nras (Nras proto-oncogene, GTPase): enables, ISO PMID:23209302
- Gtsf1l (gametocyte specific factor 1-like): enables, IDA PMID:26930067
- Ccdc146 (coiled-coil domain containing 146): enables, IDA PMID:38038747
- Prickle1 (prickle planar cell polarity protein 1): enables, IDA PMID:27378169
- Pfkp (phosphofructokinase, platelet): enables, IEA; ISO PMID:23209302
- Mb21d2 (Mab-21 domain containing 2): enables, ISO PMID:23209302
- Prmt2 (protein arginine N-methyltransferase 2): enables, IPI with ComplexPortal:CPX-160 PMID:16616919
- Mcrip2 (MAPK regulated corepressor interacting protein 2): enables, IDA PMID:34088848
- Ezhip (EZH inhibitory protein): enables, IDA (occurs in testis; has input ESC/E(Z) complex) PMID:31451685
- Vhl (von Hippel-Lindau tumor suppressor): enables, IDA PMID:17825299; ISO; IEA
- Twf1 (twinfilin actin binding protein 1): enables, IPI with PR:000035900 (has input PR:000035900) PMID:11604420
- Coxfa4 (cytochrome c oxidase associated subunit FA4): enables, ISO PMID:23209302
- Nuf2 (NUF2, NDC80 kinetochore complex component): enables, IBA
- Kcnq1ot1 (KCNQ1 overlapping transcript 1): enables, IDA PMID:21172659
- Ndufa9 (NADH:ubiquinone oxidoreductase subunit A9): enables, IBA; IEA; ISO PMID:23209302
- Prnp (prion protein): enables, IPI with ComplexPortal:CPX-1139 (has input App; part of negative regulation of long-term synaptic potentiation) PMID:19242475; IEA; ISO
- Rap1a (Rap1a member of RAS oncogene family): enables, IEA; ISO PMID:23209302
- Gnb4 (guanine nucleotide binding protein (G protein), beta 4): enables, IEA; ISO PMID:23209302
- Lrrk2 (leucine-rich repeat kinase 2): enables, IC (has input retromer complex) PMID:23395371
- Git1 (GIT ArfGAP 1): enables, IPI with Nck2 (has input Nck2) PMID:17310244; IPI with Ephb1 (has input Ephb1) PMID:17310244; IPI with Git2 (has input Git2) PMID:17310244
- Psmg3 (proteasome (prosome, macropain) assembly chaperone 3): enables, IDA (has input proteasome core complex, alpha-subunit complex) PMID:17707236; IEA; ISO
- Hmbox1 (homeobox containing 1): enables, IPI with ComplexPortal:CPX-2047 PMID:23685356; IEA; ISO
- Telo2 (telomere maintenance 2): enables, IDA PMID:20864032; ISO; IEA
- Rras (RAS oncogene related): enables, IEA; ISO PMID:23209302
- Nck2 (non-catalytic region of tyrosine kinase adaptor protein 2): enables, IPI with Git1 (has input Git1) PMID:17310244; IPI with Ephb1 (has input Ephb1) PMID:17310244; IPI with Git2 (has input Git2) PMID:17310244
- Six2 (sine oculis-related homeobox 2): enables, IDA PMID:17785448
- Ephb1 (Eph receptor B1): enables, IPI with Nck2 (has input Nck2) PMID:17310244; IPI with Git1 (has input Git1) PMID:17310244; ISO
- Tlr2 (toll-like receptor 2): enables, IPI with ComplexPortal:CPX-1134 (occurs in microglial cell) PMID:22198949; ISO
- Kif5b (kinesin family member 5B): enables, IDA (has input AMPA glutamate receptor complex) PMID:29276473
- Sall2 (spalt like transcription factor 2): enables, IPI with ComplexPortal:CPX-953 PMID:16707490
- Lin37 (lin-37 DREAM MuvB core complex component): enables, IDA PMID:28920576
- Cib2 (calcium and integrin binding family member 2): enables, IDA (occurs in skeletal muscle tissue) PMID:18611855
- Git2 (GIT ArfGAP 2): enables, IPI with Nck2 (has input Nck2) PMID:17310244; IPI with Git1 (has input Git1) PMID:17310244
- Bag3 (BCL2-associated athanogene 3): enables, IDA PMID:20884878; ISO; IEA
- Nfe2l1 (nuclear factor, erythroid derived 2,-like 1): enables, IDA PMID:16581765
- Kctd2 (potassium channel tetramerisation domain containing 2): enables, ISO PMID:23209302
- Psmg4 (proteasome (prosome, macropain) assembly chaperone 4): enables, IDA (has input proteasome core complex, alpha-subunit complex) PMID:17707236
- Syde1 (synapse defective 1, Rho GTPase, homolog 1 (C. elegans)): enables, IDA PMID:23791195
- Ptprf (protein tyrosine phosphatase receptor type F): enables, IDA PMID:23791195
- Gnb2 (guanine nucleotide binding protein (G protein), beta 2): enables, IEA; ISO PMID:23209302
- Napa (N-ethylmaleimide sensitive fusion protein attachment protein alpha): enables, ISS (has input synaptobrevin 2-SNAP-25-syntaxin-1a complex; part of SNARE complex disassembly); ISO; IEA
- Oca2 (oculocutaneous albinism II): enables, IMP (occurs in melanosome) PMID:22718909
- Gtsf2 (gametocyte specific factor 2): enables, IDA PMID:26930067
- Shank1 (SH3 and multiple ankyrin repeat domains 1): enables, ISS; ISO; IEA
- Traf2 (TNF receptor-associated factor 2): enables, IDA (occurs in lung microvascular endothelial cell; has input Dab2ip; has input Ern1; has input AIP1-IRE1 complex) PMID:18281285; ISO; IEA
- Mta3 (metastasis associated 3): enables, IDA (occurs in granulosa cell; occurs in ovary stratum granulosum; has input NuRD complex) PMID:22075476; IDA (occurs in ovary; has input cohesin complex) PMID:22075476
- Clnk (cytokine-dependent hematopoietic cell linker): enables, IPI with Fyb1, Lyn, UniProtKB:Q4V7G1 PMID:12681493
- Slc25a3 (solute carrier family 25 (mitochondrial carrier, phosphate carrier), member 3): enables, IEA; ISO PMID:23209302
- Becn2 (beclin 2): enables, IDA (has input phosphatidylinositol 3-kinase complex, class III) PMID:23954414
- Abcc9 (ATP-binding cassette, sub-family C member 9): enables, IDA PMID:11934987
- Lztfl1 (leucine zipper transcription factor-like 1): enables, IDA (occurs in testis; has input BBSome) PMID:22072986; IDA PMID:24550735; IEA; ISO

Genes annotated directly: enables, ISO (358):
Ywhae, Ptk2, Ogt, Dync1i2, Aldoc, Cd2ap, Txn2, Nr1h3, Jup, Ctsl, Ep300, Stx7, Sdcbp, Atp5f1e, Cnga2, Nasp, Cpd, Kpnb1, Cdk4, Ndel1, Bcl2a1c, Lims1, Bcl2a1a, Gucy1a1, Rad18,
Itgb2, Hnf1b, Fcgr2b, Muc4, Bin1, Hbb-bh1, Stk11, Ctbp2, Chrnb4, Cdk2, Egfr, H2-Ab1, Ugt1a6b, Tnfrsf1a, Prkcz, Tgfb2, Oaz1, Pdp1, Rarb, Exoc4, Syp, Arpc2, Scfd1, Ide, Ppp3ca,
Kcnip1, Kcnh2, Homer2, Hbb-b2, Caly, Capg, Vps33a, Ap2a2, Tap2, Gucy2e, C8a, Cdk7, Myh7, Braf, Nefh, Bcl2, Gclm, Apc, Uba3, Lamb3, Pakap, Casp8, Uqcrb, Apbb1, Nr1h4,
Unc13a, Glra1, Rtn4, Ran, Lca5, Igf1r, Tmed10, Crebbp, Itpr1, Eloc, Actn4, Kcnd2, Rbp4, Bckdha, Ulk1, Rad50, Dhx34, Pdcl, Clta, Bik, Nr3c2, Slc4a1, Hadhb, Cebpa, Prmt5,
Shc1, Esr1, Mff, Atp5f1d, Hspa4, Tg, Pvalb, Hbb-y, Nfkbia, Ltc4s, Nog, Lck, Vamp2, Bckdhb, Nup62, Cnga4, Tsn, Rela, Kcnh1, Cdh2, Hk1, Hif1a, H2-Q7, Kcnab2, Pdzk1,
Depdc5, Apex1, Atf2, Src, Kcne1, Nptxr, Rasa1, Apba1, Pzp2, Flt3, Prkar2a, H2-Q10, Atp5pd, Cdk5rap3, H2-Q1, Hnf4a, Myo1e, Plp1, Bax, Fas, Cdk5rap1, Myh6, Scp2, Bcl2a1d, Ezr,
Rxra, Myo7a, Ppp2ca, Chrnb2, Max, Dnaja3, Atp5pb, Lrp2, Sipa1l1, Irs1, Gnaq, Tsc2, Akap5, Otof, H2-Q8, Rps3, Ufd1, Cel, Lrrn3, Itgad, Sharpin, Homer1, Chuk, Ikbkg, Maf,
Jdp2, Ikbkb, Kat6b, Vapa, Arnt, Strn3, Kat5, Pgf, Capns1, Hadha, Rest, Mmp9, Ntsr2, Ngfr, Vdac1, Birc3, Nefm, Elob, Nod2, Nlgn1, Mapt, Ugt1a6a, Nrxn1, Zfp423, Chrna5,
Rtn4r, Itga3, Rps2, Ptpra, Skap1, Pdk1, Hbb-b1, Myo5a, Grin1, Gclc, Hnrnpab, Sptan1, Tef, Ocm, Synj1, Calca, Crhr1, Kcnn1, H2-Aa, Aldh1l1, Grin2b, Prkaa2, Nherf1, Atp6v0d1, Txnrd2,
Gchfr, Pros1, Hgf, Gucy1a2, Eno3, Cask, Gch1, Ilk, Ccne1, Fgfr1, Icam1, Prph, Anxa6, Uqcrh, Map3k1, Rbpj, Rapgef4, Drd1, H2-Q6, Grip1, Tgfb3, P2rx2, Chrna3, Bhmt, Chm,
Tgfbr1, Hr, Pxn, Flna, Suclg1, Krt8, Ppp3cb, Hras, Kcnh6, Bcl2l1, Bcl2a1b, Ppp4c, Ywhaz, Eno1, Nfyb, St13, Amph, Gucy2f, Ppp1r9a, Grin2a, Ncoa3, Erc2, Magi2, Rxrb, H2-Q2,
Arrb2, Kcnn3, Bcl2l2, Gabra6, Flcn, Strada, Ptk2b, Cebpg, Raf1, Itga7, Gria2, Atp5pf, Clic4, Prr7, Xrcc6, Golga2, Rbx1, Ddx39b, Rims2, Kif5a, Pcx, Ina, Alox5ap, Rpain, Ctsb,
Ppp2r2b, Tgfbr2, Tstd1, Pirb, Gad1, Bag4, Itga6, H2-Q4, Slf2, Ctnnb1, Kcnh7, Plk2, Ncor2, Tfpt, Ccnb1, Nfkb1, Dnm2, Ceacam2, Pdk2, Opa1, Parva, Mif, Itpr3, Grb2, Nup54,
Il12b, Dlg2, Tap1, Sh2b3, Gna11, Gad2, Pi4k2a, Med24, Coro1b, Met, Nr3c1, Usf2, Ncoa2, Tulp2, Erbb2, Kcnip2, Slc34a1, Arpc1b, Mmp3, Tnnt2, Ap2a1, Kcnma1, Shank3, Chrna4, Prkaca,
Suclg2, Tradd, Mcl1, Skil, Fyb1, Smarca4, Dnm1, Rptor

Genes annotated directly: enables, ISO; IEA (127):
Adora1, Adora2a, Adrb2, Agap2, Amigo3, Ap2b1, Arhgap35, Arnt2, Atf1, Atp5me, Atp5po, Atp6v1b1, Bak1, Bcl10, Birc2, Bok, C8b, Capn2, Casp3, Ccnd1, Cd63, Cdk5rap2, Cdkn1a, Cdkn1b, Cebpe,
Cflar, Cngb1, Cntf, Cog2, Cps1, Ctsh, Cul2, Disc1, Dmd, Dnm1l, Drd2, Dynll1, Dynll2, Eno2, Fadd, Fos, Fyn, Gabrr1, Glrb, Gucy1b1, Hcn2, Hdac1, Hes1, Hexb, Hspd1,
Htr2a, Igbp1, Inha, Inhba, Insr, Iqgap1, Itga2, Itgal, Itgb1, Jun, Kcnh5, Khdrbs1, Kif3a, Krt19, Lrp1, Mafb, Map1b, Map2k1, Mapk8ip2, mt-Cytb, Mttp, Myo16, Ncoa1, Nectin1, Nefl,
Npas4, Nploc4, Nr0b2, Ntsr1, Nup58, P2rx1, P2rx6, P4hb, Pafah1b1, Pafah1b2, Pafah1b3, Panx1, Panx2, Pdx1, Ppara, Ppp1ca, Ppp1cc, Ppp1r9b, Ppp2r2a, Ppp5c, Prkaa1, Prkag1, Prkcsh, Prkn, Ranbp2,
Ripk1, Scap, Sin3a, Slc27a5, Slc3a1, Slc6a3, Smad4, Sptbn1, Sqstm1, Srebf1, Strn, Strn4, Stx1a, Stxbp3, Tab1, Tgfb1, Top1, Tsnax, Ttr, Tub, Tubb5, Tulp3, Uqcrc1, Uqcrc2, Uqcrfs1,
Vcp, Ywhab

Genes annotated directly: enables, IEA; ISO (75):
- Acd (adrenocortical dysplasia)
- Adm2 (adrenomedullin 2)
- Ager (advanced glycosylation end product-specific receptor)
- Ajap1 (adherens junction associated protein 1)
- Apoe (apolipoprotein E)
- Appl1 (adaptor protein, phosphotyrosine interaction, PH domain and leucine zipper containing 1)
- Appl2 (adaptor protein, phosphotyrosine interaction, PH domain and leucine zipper containing 2)
- Atg101 (autophagy related 101)
- Atm (ataxia telangiectasia mutated)
- Brk1 (BRICK1, SCAR/WAVE actin-nucleating complex subunit)
- Cav1 (caveolin 1, caveolae protein)
- Cav3 (caveolin 3)
- Cd36 (CD36 molecule)
- Cdc42bpb (CDC42 binding protein kinase beta)
- Cdca5 (cell division cycle associated 5)
- Cdkn1c (cyclin dependent kinase inhibitor 1C)
- Chmp6 (charged multivesicular body protein 6)
- Cirsr (corepressor of RBPJ and splicing regulator)
- Clu (clusterin)
- Cnot12 (CCR4-NOT transcription complex subunit 12)
- Crb2 (crumbs family member 2)
- Cryab (crystallin, alpha B)
- Dclre1b (DNA cross-link repair 1B)
- Ddb1 (damage specific DNA binding protein 1)
- Ddb2 (damage specific DNA binding protein 2)
- Derl1 (Der1-like domain family, member 1)
- Derl2 (Der1-like domain family, member 2)
- Derl3 (Der1-like domain family, member 3)
- Det1 (DET1 partner of COP1 E3 ubiquitin ligase)
- Epcam (epithelial cell adhesion molecule)
- Fbln1 (fibulin 1)
- Fbn1 (fibrillin 1)
- Fzd4 (frizzled class receptor 4)
- Fzd5 (frizzled class receptor 5)
- Gga3 (golgi associated, gamma adaptin ear containing, ARF binding protein 3)
- Helb (helicase (DNA) B)
- Inca1 (inhibitor of CDK, cyclin A1 interacting protein 1)
- Ing2 (inhibitor of growth family, member 2)
- Ist1 (IST1 factor associated with ESCRT-III)
- Mcm9 (minichromosome maintenance 9 homologous recombination repair factor)
- Mlc1 (megalencephalic leukoencephalopathy with subcortical cysts 1 homolog (human))
- Mlkl (mixed lineage kinase domain-like)
- Mthfr (methylenetetrahydrofolate reductase)
- Nacc2 (nucleus accumbens associated 2, BEN and BTB (POZ) domain containing)
- Ndufaf2 (NADH:ubiquinone oxidoreductase complex assembly factor 2)
- Nod1 (nucleotide-binding oligomerization domain containing 1)
- Numa1 (nuclear mitotic apparatus protein 1)
- Pcna (proliferating cell nuclear antigen)
- Pex1 (peroxisomal biogenesis factor 1)
- Pex26 (peroxisomal biogenesis factor 26)
- Pex6 (peroxisomal biogenesis factor 6)
- Pink1 (PTEN induced putative kinase 1)
- Pinx1 (PIN2/TERF1 interacting, telomerase inhibitor 1)
- Poldip3 (polymerase (DNA-directed), delta interacting protein 3)
- Rac1 (Rac family small GTPase 1)
- Ripk3 (receptor-interacting serine-threonine kinase 3)
- Rnf185 (ring finger protein 185)
- Rnf5 (ring finger protein 5)
- Samtor (S-adenosylmethionine sensor upstream of mTORC1)
- Scamp5 (secretory carrier membrane protein 5)
- Sf3b3 (splicing factor 3b, subunit 3)
- Slc25a46 (solute carrier family 25, member 46)
- Slf1 (SMC5-SMC6 complex localization factor 1)
- Tfrc (transferrin receptor)
- Trem2 (triggering receptor expressed on myeloid cells 2)
- Tsg101 (tumor susceptibility gene 101)
- Tssc4 (tumor-suppressing subchromosomal transferable fragment 4)
- Upf1 (UPF1 RNA helicase and ATPase)
- Usf1 (upstream transcription factor 1)
- Vipas39 (VPS33B interacting protein, apical-basolateral polarity regulator, spe-39 homolog)
- Vps4a (vacuolar protein sorting 4A)
- Vps4b (vacuolar protein sorting 4B)
- Wrap53 (WD repeat containing, antisense to Trp53)
- Wrn (Werner syndrome RecQ like helicase)
- Xrcc5 (X-ray repair complementing 5)

Genes annotated directly: enables, ISS; ISO (9):
Dlg4, Myc, Tepsin, Cript, Carmil2, Rph3a, Ercc5, Ciita, Dlgap1

Genes annotated directly: enables, ISS; IEA; ISO (7):
Cbx5, Hnrnpu, Xpc, Nckap1l, Tshr, Dab2ip, Sesn2

Genes annotated directly: enables, IEA (11):
- Ctnna1 (catenin alpha 1)
- Ecm2 (extracellular matrix protein 2, female organ and adipocyte specific)
- Fermt1 (fermitin family member 1)
- Fermt2 (fermitin family member 2)
- Fermt3 (fermitin family member 3)
- Fmr1 (fragile X messenger ribonucleoprotein 1)
- Mtor (mechanistic target of rapamycin kinase)
- Tbc1d5 (TBC1 domain family, member 5)
- Utrn (utrophin)
- Vps33b (vacuolar protein sorting 33B)
- Zfp36 (zinc finger protein 36)

Identifier: GO:0044877
Synonyms: protein complex binding
Parent terms: is a binding
Child terms with annotated genes: complement component C1q complex binding (11); type I interferon receptor binding (21); integrin binding (148); collagen binding (78); anaphase-promoting complex binding (9); immunoglobulin binding (32); MHC protein complex binding (22); spectrin binding (33); nucleosome binding (56); G-protein beta/gamma-subunit complex binding (26); mismatch repair complex binding (11); heterotrimeric G-protein binding (10); Fc-gamma receptor I complex binding (9); AP-2 adaptor complex binding (12); AP-1 adaptor complex binding (7); AP-3 adaptor complex binding (27); mediator complex binding (5); BLOC-2 complex binding (2); T cell receptor binding (23); ribonucleoprotein complex binding (210); activin binding (11); actin filament binding (213); transcription factor TFIIH holo complex binding (1); NuA4 histone acetyltransferase complex binding (1); TAP complex binding (13); oligosaccharyltransferase complex binding (2); BBSome binding (2); GARP complex binding (1); TSC1-TSC2 complex binding (2); fibrinogen binding (7); proteasome binding (21); dynein complex binding (25); protein-lipid complex binding (30); Arp2/3 complex binding (16); GATOR1 complex binding (1); IkappaB kinase complex binding (2); Sec61 translocon complex binding (1); P-TEFb complex binding (4); intraciliary transport particle A binding (3); intraciliary transport particle B binding (7); NuRD complex binding (3); mitochondrial proton-transporting ATP synthase complex binding (2); mRNA cap binding complex binding (4); BAT3 complex binding (4); beta-catenin destruction complex binding (2); TORC2 complex binding (5); proteasome core complex binding (1); proteasome regulatory particle binding (2); MCM complex binding (1); retromer complex binding (9); SCF ubiquitin ligase complex binding (1); CCR4-NOT complex binding (4); exon-exon junction complex binding (1)
